# MP:0005578 teratozoospermia

Organism: Mus musculus
Source: Enrichr library MGI Mammalian Phenotype 2017
Set type: genes associated with a phenotype

Genes (66):
- Adad1 (adenosine deaminase domain containing 1)
- Adcy10 (adenylate cyclase 10)
- Adgrg2 (adhesion G protein-coupled receptor G2)
- Agtpbp1 (ATP/GTP binding protein 1)
- Ahr (aryl-hydrocarbon receptor)
- Atat1 (alpha tubulin acetyltransferase 1)
- Atp1a4 (ATPase, Na+/K+ transporting, alpha 4 polypeptide)
- Baz1a (bromodomain adjacent to zinc finger domain 1A)
- Brwd1 (bromodomain and WD repeat domain containing 1)
- Bscl2 (BSCL2 lipid droplet biogenesis associated, seipin)
- Cadm1 (cell adhesion molecule 1)
- Camk4 (calcium/calmodulin-dependent protein kinase IV)
- Ccnyl1 (cyclin Y-like 1)
- Chd5 (chromodomain helicase DNA binding protein 5)
- Clip1 (CAP-GLY domain containing linker protein 1)
- Cnot7 (CCR4-NOT transcription complex, subunit 7)
- Crem (cAMP responsive element modulator)
- Csnk2a2 (casein kinase 2, alpha prime polypeptide)
- Cstf2t (cleavage stimulation factor, 3' pre-RNA subunit 2, tau)
- Ddhd1 (DDHD domain containing 1)
- Egr4 (early growth response 4)
- Elovl2 (ELOVL fatty acid elongase 2)
- Esr1 (estrogen receptor 1 (alpha))
- Fhl5 (four and a half LIM domains 5)
- Fshr (follicle stimulating hormone receptor)
- Galnt3 (polypeptide N-acetylgalactosaminyltransferase 3)
- Gmcl1 (germ cell-less, spermatogenesis associated 1)
- Gnrhr (gonadotropin releasing hormone receptor)
- Gtsf1 (gametocyte specific factor 1)
- Hmgb2 (high mobility group box 2)
- Hook1 (hook microtubule tethering protein 1)
- Ido1 (indoleamine 2,3-dioxygenase 1)
- Ing2 (inhibitor of growth family, member 2)
- Iqcg (IQ motif containing G)
- Jund (jun D proto-oncogene, AP-1 transcription factor subunit)
- Kdm3a (lysine (K)-specific demethylase 3A)
- Meig1 (meiosis expressed gene 1)
- Ncoa2 (nuclear receptor coactivator 2)
- Nectin2 (nectin cell adhesion molecule 2)
- Neurl1a (neuralized E3 ubiquitin protein ligase 1A)
- Nphp1 (nephronophthisis 1 (juvenile) homolog (human))
- Oca2 (oculocutaneous albinism II)
- Osbp2 (oxysterol binding protein 2)
- Parp11 (poly (ADP-ribose) polymerase family, member 11)
- Pick1 (protein interacting with C kinase 1)
- Pms2 (PMS1 homolog2, mismatch repair system component)
- Prm1 (protamine 1)
- Prm2 (protamine 2)
- Prnd (prion like protein doppel)
- Prnp (prion protein)
- Prss21 (serine protease 21)
- Psme4 (proteasome (prosome, macropain) activator subunit 4)
- Rara (retinoic acid receptor, alpha)
- Rxrb (retinoid X receptor beta)
- Septin4 (septin 4)
- Serpina5 (serine (or cysteine) peptidase inhibitor, clade A, member 5)
- Sirt1 (sirtuin 1)
- Smpd1 (sphingomyelin phosphodiesterase 1, acid lysosomal)
- Spata6 (spermatogenesis associated 6)
- Taf7l (TATA-box binding protein associated factor 7 like)
- Tex19.1 (testis expressed gene 19.1)
- Tgfb2 (transforming growth factor, beta 2)
- Tnp2 (transition protein 2)
- Ttll5 (tubulin tyrosine ligase-like family, member 5)
- Ube2b (ubiquitin-conjugating enzyme E2B)
- Ube2j1 (ubiquitin-conjugating enzyme E2J 1)
